# ethylene binding

Organism: Arabidopsis thaliana
Source: Gene Ontology annotations
Aspect: molecular function
Evidence codes: IBA biological aspect of ancestor; IDA direct assay; IEA electronic annotation

Binding to ethylene (C2-H4, ethene), a simple hydrocarbon gas that can function in plants as a growth regulator.

Genes annotated directly (5):
- ETR2 (Signal transduction histidine kinase, hybrid-type, ethylene sensor): enables, IDA PMID:15703053; IEA; IBA
- EIN4 (Signal transduction histidine kinase, hybrid-type, ethylene sensor): enables, IDA PMID:15703053; IEA; IBA
- ERS2 (ethylene response sensor 2): enables, IDA PMID:15703053; IBA; IEA
- ETR1 (Signal transduction histidine kinase, hybrid-type, ethylene sensor): enables, IDA PMID:15703053; IEA; IBA
- ERS1 (ethylene response sensor 1): enables, IDA PMID:15703053; IBA; IEA

Identifier: GO:0051740
Synonyms: ethene binding
Parent terms: is a alkene binding
